heme oxygenase 1 deficiency
Homo sapiens, GenCC gene-disease validity submissions

Identifier: MONDO:0013536

Genes (1):
- HMOX1 (heme oxygenase 1): limited (autosomal recessive, Ambry Genetics); strong (autosomal recessive, ClinGen) PMID:9380735 PMID:9380736; strong (autosomal recessive, Labcorp Genetics (formerly Invitae)) PMID:9884342 PMID:21088618; supportive (autosomal recessive, Orphanet) PMID:31216709; 1 more
